Gene set: sirt7
Organism: Homo sapiens
Source: Harmonizome dataset GeneRIF Biological Term Annotations
Set type: biological term
Association: gene-biological term associations from literature-supported statements describing functions of genes
Measurement: association by literature curation
sirtuin 7. This gene encodes a member of the sirtuin family of proteins, homologs to the yeast Sir2 protein. Members of the sirtuin family are characterized by a sirtuin core domain and grouped into four classes. The functions of human sirtuins have not yet been determined; however, yeast sirtuin proteins are known to regulate epigenetic gene silencing and suppress recombination of rDNA. Studies suggest that the human sirtuins may function as intracellular regulatory proteins with mono-ADP-ribosyltransferase activity. The protein encoded by this gene is included in class IV of the sirtuin family. [provided by RefSeq, Jul 2008] (NCBI Entrez Gene Database, 51547)

Genes (9):
- EPAS1 (endothelial PAS domain protein 1)
- HIF1A (hypoxia inducible factor 1 subunit alpha)
- MIR125A (microRNA 125a)
- MYBBP1A (MYB binding protein 1a)
- MYC (MYC proto-oncogene, bHLH transcription factor)
- POLR1A (RNA polymerase I subunit A)
- POLR1E (RNA polymerase I subunit E)
- SIRT6 (sirtuin 6)
- SIRT7 (sirtuin 7)
